# Locked-in syndrome

Organism: Homo sapiens
Source: Enrichr library Rare Diseases AutoRIF Gene Lists
Set type: genes associated with a disease
Resource: https://amp.pharm.mssm.edu/geneshot/

Genes (164):
ABO ABR ACE ADA ADM AFP AGA AGO2 AHR AHSP AIP ALDH3A2 ANG AP4B1 AP4E1 AP4M1 AP4S1 APOA1 APOE APP AQP4 ARC ARG1 ASL ASNS
ATM AVP BAD BAX BCR BDNF C2 C3 C5 C6 C7 CACNA1S CAD CARS1 CASP3 CAST CD4 CD68 CFP CHAD CHAT CHIA CIC COIL CPM
CRP CYP19A1 CYP3A4 DBH DBP DGCR8 DROSHA ECD ELOVL4 EPM2A FAS FES FEV FGFR1 FH FUS GAN GFAP GLA GPT HAL HEXA HP IDE IGFBP3
IL6 INHA INS INVS ITCH KANK1 KCNJ11 KIN KIT KLK4 KY LARS1 LAT MAG MAK MAL MARCO MARS1 MBP MC2R MCC MIP MMP2 MMUT MOS
MRAP MSC MSN MTHFR MTM1 NAV1 NES NF1 NLN NMS NOTO NSF NUCLEOLIN PALM PIP PLP1 PNP POLE POMC PRKN PSD PSEN1 PTH PTN PTS
RAN REN RHO RPE SARS1 SCD SCN1A SCN4A SELL SEPSECS SHBG SKI SLC16A2 SLC2A4 SMS SOD1 SP2 SPTAN1 SRC SRI SRM SSB STAM STRAP TANK
TAT TBP TEC TES TF TFPI TG TNF TPR TRIO TTPA UBC UCHL1 UNC13D
